# reading disorder

Organism: Drosophila melanogaster
Source: Alliance of Genome Resources disease annotations
Evidence codes: IEA electronic annotation

A learning disability involing difficulty reading resulting primarily from neurological factors which affect any part of the reading process.

Associated genes (1):
- Nrx-IV (Neurexin IV): implicated via orthology, IEA based on CNTNAP2 (Hsa)

Further genes annotated to more specific terms (5):
- FoxP (Forkhead box P)
- Stim (Stromal interaction molecule)
- Dnaaf4 (Dynein axonemal assembly factor 4)
- Orai (orai)
- CG17528 (uncharacterized protein)

Identifier: DOID:13365
Synonyms: reading disorders
Parent terms: is a learning disability
Child terms with annotated genes: dyslexia (5)
